musculoskeletal movement
Sus scrofa, Gene Ontology annotations

The movement of an organism or part of an organism using mechanoreceptors, the nervous system, striated muscle and/or the skeletal system.

Identifier: GO:0050881
Parent terms: is a multicellular organismal movement; is a neuromuscular process
Child terms with annotated genes: skeletal muscle contraction (16); voluntary musculoskeletal movement (2)
Aspect: biological process
Evidence codes: IEA electronic annotation

Genes annotated directly (2):
- CHRNA1 (cholinergic receptor nicotinic alpha 1 subunit): involved in, IEA
- CHRND (cholinergic receptor nicotinic delta subunit): involved in, IEA

Further genes annotated to more specific terms (16):
TNNC2, TNNT3, PVALEF, CHRNB1, VTI1A, JSRP1, TNNT1, TNNC1, MAP1A, MB, STAC, GAA, TNNI3, LOC100512810, STAC3, CHRNG
